cellular response to molecule of fungal origin
Sus scrofa, Gene Ontology annotations

Any process that results in a change in state or activity of a cell (in terms of movement, secretion, enzyme production, gene expression, etc.) as a result of a stimulus by molecules of fungal origin such as chito-octamer oligosaccharide.

Identifier: GO:0071226
Synonyms: cellular response to fungus associated molecule
Parent terms: is a response to molecule of fungal origin; is a cellular response to biotic stimulus
Aspect: biological process
Evidence codes: IEA electronic annotation; ISS sequence or structural similarity

Genes annotated directly (3):
- CLEC7A (C-type lectin domain containing 7A): involved in, IEA
- SCIMP (SLP adaptor and CSK interacting membrane protein): involved in, IEA
- SYK (spleen associated tyrosine kinase): involved in, IEA; ISS
